# MP:0002621 delayed neural tube closure

Organism: Mus musculus
Source: Enrichr library MGI Mammalian Phenotype 2017
Set type: genes associated with a phenotype

Genes (25):
- Apaf1 (apoptotic peptidase activating factor 1)
- Cecr2 (CECR2, histone acetyl-lysine reader)
- Celsr1 (cadherin, EGF LAG seven-pass G-type receptor 1)
- Csk (c-src tyrosine kinase)
- Epcam (epithelial cell adhesion molecule)
- Gli3 (GLI-Kruppel family member GLI3)
- Glmn (glomulin, FKBP associated protein)
- Grhl3 (grainyhead like transcription factor 3)
- Jarid2 (jumonji and AT-rich interaction domain containing 2)
- Kdm2a (lysine (K)-specific demethylase 2A)
- Lrp2 (low density lipoprotein receptor-related protein 2)
- Mdfi (MyoD family inhibitor)
- Mesp1 (mesoderm posterior 1)
- Pax2 (paired box 2)
- Pax3 (paired box 3)
- Prickle1 (prickle planar cell polarity protein 1)
- Rax (retina and anterior neural fold homeobox)
- Rybp (RING1 and YY1 binding protein)
- Serpinh1 (serine (or cysteine) peptidase inhibitor, clade H, member 1)
- Slc31a1 (solute carrier family 31, member 1)
- Smad5 (SMAD family member 5)
- Stil (Scl/Tal1 interrupting locus)
- Tcof1 (treacle ribosome biogenesis factor 1)
- Vangl2 (VANGL planar cell polarity 2)
- Zic3 (zinc finger protein of the cerebellum 3)
